cataract 19 multiple types
Mus musculus, Rat Genome Database disease ontology annotations

A cataract that has material basis in homozygous mutation in the LIM2 gene on chromosome 19q13.

Identifier: DOID:0110263
Synonyms: CATARACT 19; CTRCT19; LIM2-RELATED CONDITION
Parent terms: is a autosomal recessive disease; is a cataract
Evidence codes: IAGP association of genotype and phenotype; ISO sequence orthology

Genes annotated directly (1):
- Lim2 (lens intrinsic membrane protein 2): IAGP from MouseDO; ISO from OMIM; ISO from ClinVar PMID:17576681
